Organism: Caenorhabditis elegans
Source: Gene Ontology annotations
Aspect: molecular function
Evidence codes: IBA biological aspect of ancestor; IEA electronic annotation

Genes annotated directly (5):
- adah-1: enables, IEA
- adal-1 (Adenosine deaminase-like protein): enables, IEA
- ampd-1: enables, IEA
- C23G10.2 (RutC family protein C23G10.2): enables, IBA
- cpin-1 (Amidohydrolase-related domain-containing protein): enables, IBA

Further genes annotated to more specific terms (10):
D2005.1 cdd-1 T03F6.3 adr-2 gda-1 JC8.4 adr-1 cdd-2 gda-2 ZK643.2

GO term: deaminase activity
Catalysis of the removal of an amino group from a substrate, producing a substituted or nonsubstituted ammonia (NH4+/NH2R).
Identifier: GO:0019239
Parent terms: is a hydrolase activity, acting on carbon-nitrogen (but not peptide) bonds
Child terms with annotated genes: double-stranded RNA adenosine deaminase activity (2); adenosine deaminase activity (7); cytidine deaminase activity (2); dCMP deaminase activity (1); glucosamine-6-phosphate deaminase activity (1); adenosine-phosphate deaminase activity (1); guanosine deaminase activity (2); N6-methyl-AMP deaminase activity (1)
